Organism: Homo sapiens
Source: Enrichr library Rare Diseases GeneRIF Gene Lists
Set type: genes associated with a disease
Resource: https://www.ncbi.nlm.nih.gov/gene/about-generif

Genes (10):
- CRB1 (crumbs cell polarity complex component 1)
- SARM1 (sterile alpha and TIR motif containing 1)
- ATP1B2 (ATPase Na+/K+ transporting subunit beta 2)
- SLC37A4 (solute carrier family 37 member 4)
- MFRP (membrane frizzled-related protein)
- NR2E3 (nuclear receptor subfamily 2 group E member 3)
- RPGR (retinitis pigmentosa GTPase regulator)
- ATP1A3 (ATPase Na+/K+ transporting subunit alpha 3)
- RS1 (retinoschisin 1)
- BEST1 (bestrophin 1)

Gene list: Juvenile retinoschisis
